# positive regulation of synaptic transmission, cholinergic (GO:0032224)

Organism: Homo sapiens
Source: miEAA, GO Annotations indirect mature

microRNAs (1):
hsa-miR-122-5p
